# CCAGAUA

Organism: Mus musculus
Source: miEAA, miRBase Seed family mature

microRNAs (1):
mmu-miR-488-5p
